hermaphrodite genitalia development (GO:0040035)
Caenorhabditis elegans, WormEnrichr library GO Biological Process 2018

Set type: genes annotated to a Gene Ontology biological process

Genes (23):
itr-1, cye-1, unc-112, pat-4, rrf-1, lin-17, lfe-2, alg-1, cyd-1, cogc-1, lin-53, xnp-1, ipp-5, smg-1, mep-1, cdk-4, cdk-2, smg-4, ani-1, swsn-1, bar-1, blmp-1, lin-18
